retinitis pigmentosa 75
Rattus norvegicus, Rat Genome Database disease ontology annotations

A retinitis pigmentosa that has material basis in mutation in the AGBL5 gene on chromosome 2p23.

Identifier: DOID:0110361
Synonyms: AGBL5-RELATED CONDITION; AGBL5-RELATED DISORDERS; RP75
Parent terms: is a autosomal recessive disease; is a retinitis pigmentosa
Evidence codes: ISO sequence orthology

Genes annotated directly (1):
- Agbl5 (AGBL carboxypeptidase 5): ISO from OMIM; ISO from ClinVar PMID:17576681
